Organism: Homo sapiens
Source: Enrichr library HomoloGene
Set type: genes grouped by the oldest clade in which they have homologs
Resource: http://www.ncbi.nlm.nih.gov/homologene

Genes (560):
LOC102724219, NBPF3, PPIAL4D, GH2, IRS4, LOC100507747, SSX2B, LINC02694, FBXW10B, CELA2B, LINC02907, FBXL22, BTNL10P, STATH, NBPF9, OR52I1, AGAP4, PCP4L1, RPL39L, ZNF80, LOC101926972, MAGEA1, C8orf44, IGFL2, PITX1-AS1,
SRSF8, ZNF510, MT-ATP8, LINC02873, ARHGAP42, LOC102723713, ARMS2, MAGEA12, FAM169BP, LOC102723942, TNFRSF10C, GDNF-AS1, LOC729159, PEX39, PPIAL4G, AGAP7P, SPATA31C2, GNLY, PYDC1, KRTAP19-8, LOC100996465, LOC102723680, LOC100996746, C20orf203, NUTM2G,
NXF5, MUC8, AGAP6, RBMY1J, FAM153B, CDY1B, KRTAP4-12, AGAP9, MUCL1, DCANP1, LINC01387, CENPBD1P, TRIM49D1, POTEC, LINC02909, LOC100996598, FOXD4L5, C10orf126, AGAP5, ALG1L1P, GGTLC1, ZNF285CP, CDY2A, LOC101929573, LOC102724728,
SULT1A4, SLCO1B7, LOC100505710, RBMY1D, FAM153A, ZNF479, C3orf36, LDHAL6A, SIGLEC7, ZNF649, LOC101928102, LOC102724014, LOC101929087, KDM1B, LOC388282, CTAGE6, LOC102724921, ZNF680, APOC1, RP5-1097F14.3, C10orf67, LOC400863, AC137932.6, CDRT15P3, LCE2B,
LOC101929601, CGB7, LINC02089, NBPF11, CD52, SIRPD, LOC102723934, XCL2, RRBP1, LRRC37B, METTL2B, PRR13, LOC102723655, LOC101929379, CSN1S1, LOC389831, LOC102724904, MIR1-1HG, PRH2, ZNF492, C11orf40, OR2M7, FOXL2NB, IL32, NPIPB5,
SRRM3, LOC102723737, ZNF497, ZNF714, ERV3-1, DEPDC4, LOC101927789, PSG1, LINC01599, OR13C5, C12orf76, KRT6C, LOC101930420, ZNF254, ZNF223, NBPF14, ANKRD36B, LOC101059976, TGOLN2, RAB15, CFHR4, ZFHX3, LINC02906, KIR3DL1, CRIPAK,
CLLU1-AS1, DEFA4, FAM86C1P, SMIM21, FAM86B2, LOC388813, SCT, CT45A2, LST1, NUTM2F, ERCC6-PGBD3, CDRT15, LOC101927662, LOC102723552, RBMY1B, AMY1B, GPR15LG, ZNF888, LOC100996571, CHST5, FAM86KP, ZNF718, SUMO4, ZNF716, LOC100996405,
CEACAM8, LOC101060017, LOC100505498, KRT9, MAGEC3, ZNF600, LOC100509620, IFNA7, RPEL1, TP53TG3, LOC101928049, ZNF705EP, PPIAL4E, FAM236A, NBPF8, FOXD4L4, TRIM73, GOLGA6L6, ANKRD30B, KRTAP4-4, UBTFL1, TOMM5, ZNF491, C1orf167, MYEOV,
ANKRD62, LOC440243, ATAD3C, SSX3, ZNF285, C22orf42, RTL8A, GGTLC2, CBARP, LINC02901, NPIPB3, MUC17, LY6S-AS1, TP53TG3B, LOC100652777, SLC19A4P, LOC646670, MT1H, SCP2D1-AS1, MT2A, LOC101928624, CTAGE15, ZNF439, LOC646021, KRTAP8-1,
TBC1D29P, LOC102724248, ATP11AUN, POTEA, SH3BGR, NPIPB11, PKD1L1-AS1, ALG1L2, CC2D2B, LOC102723623, CT45A3, LOC650293, DPPA3, CEMP1, LOC101929747, OR10G8, NEK10, ZNF506, GYPA, NBPF15, KAAG1, LOC441155, C11orf21, LOC100506422, FAM120AOS,
VCY1B, TAC4, PPIAL4F, CLPSL1, LOC101929301, VCY, VCX3B, LOC101930332, SMCR9, LOC101928947, AC022173.2, ZNF880, FOXD4L6, LOC102723607, AGAP11, LOC102723900, KRTAP9-3, ORM2, MT3, RBMY1F, KRTAP21-3, LOC100131107, LOC100129307, NOTCH2NLA, KRTAP10-10,
LOC102723383, TYW1B, VHLL, KRTAP9-9, CT45A1, NBPF1, TSPY3, LINC03122, SPDYE1, ANKRD30A, LOC100286906, ZNF440, ACSM6, FOXD4L3, DAOA, LOC102723534, KRTAP19-4, LINC03042, CDY2B, TSPY10, LOC100128905, SPATA8, LOC101926980, LOC100287294, SCGB2B2,
SPDYE5, NCR3LG1, LOC102724183, LOC100996602, SPRR1B, ZNF705G, CTAGE4, TRIM49B, FLJ44635, LINC02875, POU5F1B, LAIR2, LOC101060581, LOC101928641, LINC02874, MT1F, ZNF679, SLIRP-OT1, MXRA7, RNASE8, ZNF320, FAM157A, TSPY1, LOC642249, PRAMEF10,
TP53TG3C, PLEKHG7, LOC643355, PPIAL4C, SPRR2A, KRTAP2-2, LINC02872, DAZ3, TMEM132E-DT, ZNF766, FOLR3, LOC102724107, CTAGE8, LINC02868, LOC100289561, DAZ4, LINC03124, SEM1, TP53TG3D, KRTAP1-4, NBPF10, RP11-290F20.3, LOC101929627, SLC35G5, TSPY8,
NPIPB4, ATP5ME, SCGB1D4, ZNF843, PPIAL4A, LOC101927594, SSX1, CD300LD-AS1, ZNF701, LINC02693, RAET1G, C5orf58, LOC732265, HTN3, C22orf39, LOC101929983, ZNF28, DDTL, TRIM34, VCX2, TRIM64, LOC101928987, ISY1, CD163L1, PRAC1,
LOC101927420, ZDHHC11B, MIR9-1HG, SNHG32, STH, TP53AIP1, TFDP3, DIRC1, TRIM16L, GOLGA6L1, LOC101927628, MIR1915HG, HEPN1, MYO18A, PPBP, CXCL1, ZNF727, ST20, LINC02898, SUPT20HL2, KDM4E, LOC100507507, LINC02897, SSX2, LOC102724052,
TVP23C-CDRT4, PYDC2, CCDC140, PLN, TLX1NB, LOC101927763, NBPF19, KRTAP17-1, TRIM74, TRIM64B, KRTAP9-4, FAM209A, SAGE1, HTN1, PSG6, FAM47C, LOC100996290, CARD16, CLECL1, EXOC3-AS1, FAM231B, CEACAM3, PSORS1C1, LINC02902, C19orf48P,
KCNJ5-AS1, MT1X, FAM157B, HPR, DEFB112, TDRD12, CT62, LOC101928970, LINC02913, LOC100506922, PRR25, SFTA3, SREK1IP1, LOC154872, TAS2R19, RBMY1A1, LOC101929372, LOC102724843, LOC402269, LOC102724101, CT45A6, LOC101060211, TRIM49D2, LOC727978, H4C7,
CST1, LOC102724464, LINC03103, ZNF610, ANKRD18A, LOC102723849, TSPY2, IFNA10, FOXP1, FOLH1, FLJ45513, LOC101928592, STEAP1B, NBPF26, RP11-779O18.1, PRR23B, PRCD, LINC02877, LINC03041, BTN3A1, LOC102723360, ATP5MGL, PRORY, SPANXN5, NBPF12,
LINC00452, LOC102724187, LINC01565, DAZ1, SLC67A1-AS, MT1B, IRX2-DT, SULT1A3, MAGEC1, CCDC179, MAP3K7CL, MS4A6E, AMY1A, GYPE, LINC01619, SMIM29, PCDHB9, BLID, LOC100996535, ZNF730, LOC101929479, PAK6-AS1, BTN3A2, SLC26A10P, DHFR2,
LINC02903, LOC102724441, PSG4, PBOV1, LOC102724605, LINC01600, TPSD1, LILRB1, CEACAM6, ZNF552, ZNF418, CTAGE9, DPH3P1, NBPF20, LINC01621, ARRDC1-AS1, CDY1, SULT1A2, LOC102724951, MIR646HG, ZNF860, ZNF98, PSG9, DOCK8-AS1, USP6,
C12orf75, CCDC144NL, LOC100996379, PTTG2, LINC01587, BHLHE41, ZIM3, C10orf55, LOC101929728, TSPY4, LOC102724127, ANKRD36C, ZNF302, AMY1C, LOC102724250, LOC102723783, PSG3, OR2L3, KRT10-AS1, FAM231A, FAM231C, LOC100996763, LOC100288562, LOC101929758, BIRC8,
CYP4Z1, HMSD, LMO7DN, CLLU1, ANP32CP, RP13-60M5.2, IFNA5, C15orf32, RBMY1E, CTAGE1

Set: Homininae: Hominids including including gorillas, chimpanzees
